Gene set: ZNHIT2
Species: Homo sapiens
Database: Harmonizome dataset Pathway Commons Protein-Protein Interactions
Description: zinc finger, HIT-type containing 2.  (NCBI Entrez Gene Database, 741)
Link: http://www.ncbi.nlm.nih.gov/gene/741
Set type: interacting protein
Association: protein-protein associations from low-throughput or high-throughput protein-protein interaction data
Measurement: association by data aggregation

Genes (68):
AAR2, AQR, BCAS2, C9orf78, CACYBP, CCDC12, CD2BP2, CDC5L, CRNKL1, CWC15, DDX23, DHX15, DHX35, DHX38, DNAAF10, DPCD, EAPP, ECD, EFTUD2, ISY1, LSM4, NAA38, NCDN, PAXBP1, PDRG1,
PFDN2, PHGDH, PIH1D1, PLRG1, POLR2E, PPIE, PPIH, PPIL1, PRPF19, PRPF31, PRPF6, PRPF8, PRPS1, RPAP3, RSRC1, RUVBL1, RUVBL2, SART1, SNRNP200, SNRNP27, SNRNP40, SNRPB, SNRPD1, SNRPD2, SNRPD3,
SNRPE, SNRPG, SNU13, SNW1, SUGT1, SYF2, TFIP11, TSSC4, TTC27, TXNDC5, UBC, URI1, USP19, USP39, UXT, VPS29, VPS36, XAB2
